Organism: Schizosaccharomyces pombe
Source: PomBase single-locus phenotype annotations

Genes whose perturbation gives this phenotype (4):
- cut14 (condensin complex SMC subunit Smc2): cut14delta (deletion, cell growth assay) PMID:18204818
- clr4 (histone lysine H3-K9 methyltransferase (Suv39) Clr4): clr4delta (deletion, cell growth assay) PMID:18204818
- ppe1 (serine/threonine protein phosphatase PP6 catalytic subunit Ppe1): ppe1delta (deletion, cell growth assay) PMID:18204818
- mad1 (mitotic spindle checkpoint protein Mad1): mad1delta (deletion, cell growth assay) PMID:18204818

Phenotype: sensitive to viridicatumtoxin
A phenotype observed in the vegetative growth phase of the life cycle in which cells show increased sensitivity to viridicatumtoxin. Cells stop growing (and may die) at a concentration of viridicatumtoxin that allows wild type cells to grow.
Identifier: FYPO:0004433
Synonyms: hypersensitive to viridicatumtoxin; sensitive to viridicatumtoxin during vegetative growth
Parent terms: is a increased sensitivity to chemical during vegetative growth
